Gene list: TG(22:1(13Z)/15:0/18:4(6Z,9Z,12Z,15Z))
Species: Homo sapiens
Database: Harmonizome dataset HMDB Metabolites of Enzymes
Link: http://www.hmdb.ca/metabolites/HMDB51436
Set type: metabolite
Association: protein-metabolite associations by manual literature curation
Measurement: association by literature curation

Genes (34):
APOA1 APOA4 APOA5 APOB APOC3 APOE CD36 CEL CES1 CETP CPT1A CPT1B CPT2 DGAT1 DGAT2 LIPA LIPC LIPE LIPF LIPG LPL MGLL MOGAT1 MOGAT2 MOGAT3
MTTP P4HB PLB1 PNLIP PNLIPRP1 PNLIPRP2 PNPLA3 PNPLA4 SLC27A1
